Phenotype: cerebellar granule cell
Species: Danio rerio
Database: ZFIN single-gene phenotypes, by affected structure or process
Description: Granule cell that is part of the cerebellum.
Identifier: ZFA:0001691
Parent terms: is a granule cell; part of granular layer corpus cerebelli; part of granular layer valvula cerebelli
Aspect: zebrafish anatomy

Genes whose perturbation gives this phenotype (9):
- col4a5 (collagen type IV alpha 5 chain): (axon extension involved in axon guidance decreased process quality) col4a5<s510/s510>; s318tTg ZDB-PUB-151010-2
- col4a6 (collagen, type IV, alpha 6): (axon extension involved in axon guidance decreased process quality) col4a6<rk18/rk18> ZDB-PUB-151010-2; (axon mislocalised) col4a6<rk18/rk18> ZDB-PUB-151010-2; (axon extension involved in axon guidance decreased process quality) col4a6<rk18/rk18>; s318tTg ZDB-PUB-151010-2; 2 more
- znhit3 (zinc finger, HIT-type containing 3): (decreased amount) nl1Tg + CRISPR1-znhit3 ZDB-PUB-170324-1; (decreased amount) nl1Tg + MO1-znhit3 ZDB-PUB-170324-1
- cfdp1 (chromatin remodeling protein CFDP1): (axon decreased amount) cfdp1<rk17/rk17> ZDB-PUB-210515-13; (axon decreased amount) cfdp1<nub36/nub36> ZDB-PUB-210515-13; (axon decreased amount) cfdp1<rk17/+>; cfdp1<nub36/+> ZDB-PUB-210515-13
- reln (reelin): (absent) reln<nub23/nub23> (AB) ZDB-PUB-190724-9
- polr3b (polymerase (RNA) III (DNA directed) polypeptide B): (decreased distribution) AB + MO1-polr3b ZDB-PUB-230119-1
- klf8 (KLF transcription factor 8): (decreased amount) WT + MO3-klf8 + MO4-klf8 ZDB-PUB-141223-6; (decreased amount) WT + MO1-klf8 ZDB-PUB-141223-6
- atxn7 (ataxin 7): (decreased amount) AB + MO2-atxn7 ZDB-PUB-121220-1
- atg4da (autophagy related 4D, cysteine peptidase a): (decreased amount) AB + MO1-atg4da ZDB-PUB-150416-2
